Organism: Homo sapiens
Source: Harmonizome
Gene-disease associations curated from genetic association studies

alzheimer's disease; depressive disorder, major: M6PR
  disease cluster belonging to disease group neurological (Genetic Association Database)
alpha-thalassemia; glucosephosphate dehydrogenase deficiency; malaria, falciparum; sickle cell trait: ABO, G6PD, HBA1
  disease cluster belonging to disease group unknown (Genetic Association Database)
menarch; natural menopause; obesity; pof - premature ovarian failure; polycystic ovarian syndrome; polycystic ovary syndrome; primary ovarian insufficiency; puberty, delayed; puberty, precocious: KISS1
  disease cluster belonging to disease group metabolic (Genetic Association Database)
high total ige: ADRB2
  disease cluster belonging to disease group other (Genetic Association Database)
becker muscular dystrophy; duchenne muscular dystrophy: DMD
  disease cluster belonging to disease group developmental (Genetic Association Database)
hepatic veno-occlusive disease: GSTA1, GSTM1, GSTP1, GSTT1
skin diseases; sunburn: ERCC2
  disease cluster belonging to disease group unknown (Genetic Association Database)
diabetes mellitus, insulin-dependent; diabetes mellitus, type 1; diabetic retinopathy: NOS3, VDR
  disease cluster belonging to disease group immune (Genetic Association Database)
coronary artery disease; aortic stiffness: FBN1
  disease cluster belonging to disease group cardiovascular (Genetic Association Database)
mouth neoplasms; substance-related disorders: CAT, GPX1, MPO, SOD2
  disease cluster belonging to disease group cancer (Genetic Association Database)
insulin; lipids; obesity; glucose; leptin: HTR2A
  disease cluster belonging to disease group metabolic (Genetic Association Database)
asthma; hay fever; rhinitis, allergic, perennial; rhinitis, allergic, seasonal: TLR1
  disease cluster belonging to disease group immune (Genetic Association Database)
hypoparathyroidism: AIRE, CASR, CTLA4, GCM2
  A parathyroid gland disease characterized by decreased function of parathyroid glands with underproduction of parathyroid hormone (PTH), leading to abnormally low ionized calcium levels in the blood. (Human Disease Ontology, DOID_11199)
squamous cell carcinoma of the head and neck receiving cetuximab-docetaxel treatment: EGFR
  disease cluster belonging to disease group pharmacogenomic (Genetic Association Database)
autoimmune diseases; diabetes mellitus, type 1; multiple sclerosis: CD226
  disease cluster belonging to disease group immune (Genetic Association Database)
chronic haemolytic anaemia.: AK1
  disease cluster belonging to disease group other (Genetic Association Database)
lupus erythematosus, systemic; sjogren's syndrome: NFKBIL1
  disease cluster belonging to disease group immune (Genetic Association Database)
birth weight; diabetes, gestational; gestational diabetes mellitus: GCK
  disease cluster belonging to disease group unknown (Genetic Association Database)
congenital heart defects; down syndrome; heart defects, congenital; heart septal defects: CBS, MTHFR, MTR, MTRR, SLC19A1
  disease cluster belonging to disease group developmental (Genetic Association Database)
fibromatosis, aggressive; recurrence: CTNNB1
  disease cluster belonging to disease group unknown (Genetic Association Database)
abnormalities, multiple; syndrome: CHD7
  disease cluster belonging to disease group developmental (Genetic Association Database)
albuminuria; diabetes mellitus, insulin-dependent; diabetes mellitus, type 1; diabetic retinopathy; obstetric labor, premature; pre-eclampsia; pregnancy in diabetics: MTHFR
  disease cluster belonging to disease group unknown (Genetic Association Database)
fatty liver; iron overload; liver cirrhosis: HFE, SERPINA1, SLC40A1
  disease cluster belonging to disease group unknown (Genetic Association Database)
body weight; crohn disease; crohn's disease;: NOD2
  disease cluster belonging to disease group metabolic (Genetic Association Database)
coronary artery disease; diabetes complications; diabetes mellitus; hypertension; obesity: MTHFR
  disease cluster belonging to disease group metabolic (Genetic Association Database)
common variable immunodeficiency; lung diseases: MBL2
  disease cluster belonging to disease group immune (Genetic Association Database)
response to statin therapy: SLCO1B1
  disease cluster belonging to disease group pharmacogenomic (Genetic Association Database)
gastritis; helicobacter infections; metaplasia; precancerous conditions; stomach neoplasms: IL10, IL4, IL4R
  disease cluster belonging to disease group cancer (Genetic Association Database)
blood coagulation disorders; osteonecrosis; thrombophilia: NOS3
  disease cluster belonging to disease group hematological (Genetic Association Database)
b-cell lymphomas; helicobacter infections; lymphoma, b-cell; stomach neoplasms: TNF
  disease cluster belonging to disease group cancer (Genetic Association Database)

Collection: GAD Gene-Disease Associations
